juglone
Homo sapiens, DSigDB

Evidence: Therapeutic Target Database

Inhibitor (5):
ALOX5, CDC25B, DHODH, DUSP1, IDO1
